Disease: Eumycetoma
Species: Homo sapiens
Database: DisGeNET, all sources
UMLS: C2350621
Class: Disease or Syndrome

Score below 0.1, mostly text-mined (6):
- IL37 (interleukin 37)
- CHIT1 (chitinase 1)
- IL1B (interleukin 1 beta)
- IL10 (interleukin 10)
- IL17A (interleukin 17A)
- CCL5 (C-C motif chemokine ligand 5)
